# BCL2A1

Organism: Homo sapiens
Source: Harmonizome dataset Pathway Commons Protein-Protein Interactions
Set type: interacting protein
Association: protein-protein associations from low-throughput or high-throughput protein-protein interaction data
Measurement: association by data aggregation

BCL2-related protein A1. This gene encodes a member of the BCL-2 protein family. The proteins of this family form hetero- or homodimers and act as anti- and pro-apoptotic regulators that are involved in a wide variety of cellular activities such as embryonic development, homeostasis and tumorigenesis. The protein encoded by this gene is able to reduce the release of pro-apoptotic cytochrome c from mitochondria and block caspase activation. This gene is a direct transcription target of NF-kappa B in response to inflammatory mediators, and is up-regulated by different extracellular signals, such as granulocyte-macrophage colony-stimulating factor (GM-CSF), CD40, phorbol ester and inflammatory cytokine TNF and IL-1, which suggests a cytoprotective function that is essential for lymphocyte activation as well as cell survival. Alternatively spliced transcript variants encoding different isoforms have been found for this gene. [provided by RefSeq, Jul 2008] (NCBI Entrez Gene Database, 597)

Genes (22):
- AIFM1 (apoptosis inducing factor mitochondria associated 1)
- AKT1 (AKT serine/threonine kinase 1)
- APP (amyloid beta precursor protein)
- BAD (BCL2 associated agonist of cell death)
- BAK1 (BCL2 antagonist/killer 1)
- BAX (BCL2 associated X, apoptosis regulator)
- BBC3 (BCL2 binding component 3)
- BCL2L11 (BCL2 like 11)
- BID (BH3 interacting domain death agonist)
- BIK (BCL2 interacting killer)
- BMF (Bcl2 modifying factor)
- BOK (BCL2 family apoptosis regulator BOK)
- CAPN1 (calpain 1)
- CYCS (cytochrome c, somatic)
- GRB2 (growth factor receptor bound protein 2)
- HAT1 (histone acetyltransferase 1)
- HRK (harakiri, BCL2 interacting protein)
- NFKB1 (nuclear factor kappa B subunit 1)
- NR4A1 (nuclear receptor subfamily 4 group A member 1)
- PMAIP1 (phorbol-12-myristate-13-acetate-induced protein 1)
- PRKACA (protein kinase cAMP-activated catalytic subunit alpha)
- RELA (RELA proto-oncogene, NF-kB subunit)

Link: http://www.ncbi.nlm.nih.gov/gene/597
